# decreased chromatin remodeling during glucose starvation

Organism: Schizosaccharomyces pombe
Source: PomBase single-locus phenotype annotations

A cellular process phenotype in which chromatin remodeling, i.e. any dynamic structural change to chromatin, occurs to a lower extent than normal when the cell is subject to glucose starvation.

Genes whose perturbation gives this phenotype (4):
- atf1 (Atf-CREB family transcription factor Atf1): atf1- (unknown, Not assayed or wild type, transcript expression level) PMID:18820678
- gcn5 (SAGA complex histone acetyltransferase catalytic subunit Gcn5): gcn5delta (deletion, gel electrophoresis) PMID:28674280
- hrp3 (CHD family chromatin remodeller Hrp3): hrp3delta (deletion, gel electrophoresis) PMID:28674280
- snf22 (SWI/SNF ATP-dependent chromatin remodeler Snf22): snf22delta (deletion, gel electrophoresis) PMID:28674280

Identifier: FYPO:0006357
Synonyms: decreased chromatin modeling during glucose starvation; decreased chromatin remodeling during glucose depletion; decreased chromatin remodelling during glucose starvation; reduced decreased chromatin remodeling during glucose starvation
Parent terms: is a abnormal chromatin remodeling
